Organism: Homo sapiens
Source: CellMarker 2.0
Tissue: Bone
Condition: normal

Marker genes (1):
- IL3RA (interleukin 3 receptor subunit alpha): experiment (PMID 31345789)

Cell type: Plasmacytoid dendritic cell(pDC), Bone
Cell Ontology: CL:0000784
Papers: Epigenomics and Single-cell Sequencing Define a Developmental Hierarchy in Langerhans Cell Histiocytosis. Cancer discovery 2019 (PMID 31345789)
